Organism: Homo sapiens
Source: CellMarker 2.0
Tissue: Undefined
Condition: normal

Marker genes (6):
- GCG (glucagon): experiment (PMID 31068696)
- TPH1 (tryptophan hydroxylase 1): experiment (PMID 31068696)
- CHGA (chromogranin A): experiment (PMID 31068696)
- INS (insulin): experiment (PMID 31068696)
- CD200 (CD200 molecule): experiment (PMID 21804561)
- CDCP1 (CUB domain containing protein 1): reported as CD318; experiment (PMID 21804561)

Cell type: Endocrine cell, Undefined
Cell Ontology: CL:0000163
Papers: Cell-surface markers for the isolation of pancreatic cell types derived from human embryonic stem cells. Nature biotechnology 2011 (PMID 21804561) | Charting cellular identity during human in vitro β-cell differentiation. Nature 2019 (PMID 31068696)
